# Legionnaires' Disease

Organism: Homo sapiens
Source: Harmonizome dataset DisGeNET Gene-Disease Associations
Set type: disease
Association: gene-disease associations curated from genetic association studies
Measurement: genetic association by data aggregation from genome-wide association and other genetic association studies

A legionellosis that is characterized by severe form of infection producing pneumonia. Symptoms include fever, chills, and cough. (Human Disease Ontology, DOID_10457)

Genes (20):
- IFNG (interferon gamma)
- TLR5 (toll like receptor 5)
- TLR1 (toll like receptor 1)
- TOLLIP (toll interacting protein)
- NTAN1 (N-terminal asparagine amidase)
- MIP (major intrinsic protein of lens fiber)
- NAIP (NLR family apoptosis inhibitory protein)
- SKP2 (S-phase kinase associated protein 2)
- POMC (proopiomelanocortin)
- TNFRSF1A (TNF receptor superfamily member 1A)
- TLR4 (toll like receptor 4)
- TLR2 (toll like receptor 2)
- STING1 (stimulator of interferon response cGAMP interactor 1)
- TNFRSF1B (TNF receptor superfamily member 1B)
- TLR6 (toll like receptor 6)
- PSMC5 (proteasome 26S subunit, ATPase 5)
- CRP (C-reactive protein)
- CASP1 (caspase 1)
- NFE2 (nuclear factor, erythroid 2)
- MYD88 (MYD88 innate immune signal transduction adaptor)

Link: https://www.disgenet.org/browser/0/1/0/C0023241
